Organism: Homo sapiens
Source: Harmonizome dataset PFOCR Pathway Figure Associations 2023
Set type: pathway

Genes (16):
MB, BRAF, PLAT, CGA, CRH, AKAP1, IRS2, ID1, PER2, GRPR, BPI, ERBB3, NOS1, PDPK1, SELP, SMARCA4

Gene list: PMC2597730__F7
Cascade between VEGFA, a direct target of BP1, and its downstream target genes in cell proliferation (Pathway Figure Optical Character Recognition, )
Study: PMC2597730
Link: https://pfocr.wikipathways.org/figures/PMC2597730__F7.html
